microRNA: gga-miR-6565-5p
Species: Gallus gallus
Database: miRDB v6.0
Method: targets predicted by MirTarget, scored from 50 to 100; a score above 80 is most likely real

Predicted targets, score 80 to 90 (27):
ANKRD1, BRWD3, CCR2, CPO, CSTB, FAM162B, FAM171A1, H2AZ1, HACD3, HERC2, HUS1, INTS6, LPP, MKL2, MRPL47, NFIB, ROPN1L, SELENOF, SGMS2, SLC25A32, SRD5A3, STXBP5, TASOR, THAP1, TMEM178B,
TNPO1, VASH2

Predicted targets, score 90 to 100 (9):
ALCAM, CEP135, GABRG2, OLFM3, PTMA, GNPNAT1, RAG2, GCNT1, ANKRD55

Transcript models since retired from RefSeq, score 80 or more (24):
- XM_003642995
- XM_004945071
- XM_015277711
- XM_015280077
- XM_015280079
- XM_015280081
- XM_015280082
- XM_015281992
- XM_015281993
- XM_015283883
- XM_015287355
- XM_015291435
- XM_015291436
- XM_015291438
- XM_015291439
- XM_015291440
- XM_015293396
- XM_015294271
- XM_015294274
- XM_015294275
- XM_015294276
- XM_418589
- XM_423762
- XM_424908
